# 3M complex

Organism: Rattus norvegicus
Source: Gene Ontology annotations
Aspect: cellular component
Evidence codes: IBA biological aspect of ancestor; IEA electronic annotation; ISO sequence orthology; ISS sequence or structural similarity

A protein complex, at least composed of CUL7, CCDC8 and OBSL1, that is required for maintaining microtubule and genome integrity.

Genes annotated directly (5):
- Ankra2 (ankyrin repeat family A member 2): part of, ISO
- Ccdc8 (coiled-coil domain containing 8 subunit of 3M complex): part of, ISS; IBA; ISO
- Cul7 (cullin 7): part of, ISS; IBA; ISO
- Fbxw8 (F-box and WD repeat domain containing 8): colocalizes with, ISS | part of, ISO
- Obsl1 (obscurin like cytoskeletal adaptor 1): part of, ISS; IBA; IEA; ISO

Identifier: GO:1990393
Parent terms: is a protein-containing complex
